H3K9me3_Fetal Heart
Homo sapiens, Harmonizome dataset Roadmap Epigenomics Histone Modification Site Profiles

Set type: histone modification site profile
Association: gene-histone modification site profile associations by modification of histone near gene in cell or tissue
Measurement: histone DNA-binding by ChIP-seq

Genes (475):
AASDH, AASS, ABCB4, ACBD5, ACOT13, ADAM23, ADAMTSL1, AIDA, ALS2, ANAPC13, ANKRD12, ANKRD17, AP5M1, AREL1, ARHGAP19, ARHGAP19-SLIT1, ARHGAP5, ARID3B, ARMH4, ARPC5, ASB3, ATG3, ATM, ATP2B4, ATP5PB,
ATP6V1C1, BAG1, BAG2, BANF1, BBIP1, BDH2, BLZF1, BMAL1, BOD1L1, BPNT1, BRINP3, BRIX1, BROX, BTAF1, BUB3, C11orf71, C12orf60, C14orf39, C18ORF21, C1D, C9orf72, CACYBP, CAMKMT, CAP2, CARF,
CASC3, CCDC174, CCDC47, CCNB1IP1, CCNH, CCT6B, CCT7, CDC123, CDC27, CDC40, CEBPZ, CENPK, CENPN, CENPQ, CEP44, CEP63, CEP76, CGRRF1, CHMP1B, CHMP5, CHN1, CISD1, CMC2, CNOT4, CNOT9,
CNPPD1, COA4, COA6, COG4, COPS2, COPS8, COQ10B, COX11, COX7A2, CPVL, CRYAB, CRYZ, CTNNA3, CUL3, CYCS, DACT1, DCAF8, DCP2, DCUN1D3, DDX42, DDX50, DDX52, DHX29, DIS3, DLEU1,
DLG2, DNAAF9, DNAJC2, DPYSL3, DRAM2, DTL, ECD, EED, EFCAB7, EIF1AD, EIF2AK3, EIF2B2, EIF3H, EIF5A2, EIPR1, EMC2, EMC7, ERLEC1, EXOC5, FAM135A, FAM149B1, FANCM, FBXO38, FBXW2, FCF1,
FGD6, FGFR1OP2, FMC1, FRRS1, G0S2, GABPA, GABPB1-IT1, GALK2, GAR1, GART, GFM2, GIN1, GNAI3, GOLGB1, GOLPH3L, GORAB, GPATCH2, GPBP1L1, GTF2F2, H2AC15, H2AC20, H2AZ2, H2BC10, H2BC15, H2BC21,
H2BC5, H3C7, HADHA, HADHB, HBS1L, HELQ, HMMR, HNRNPA3, HS2ST1, HSDL2, HTR1B, HYCC2, IBTK, ID2, IFIT2, IFT172, IKZF2, ILRUN, IMMT, INTS7, INTS8, INTU, ISOC1, ITGAV, ITGB3BP,
KANSL1L, KCNA4, KIAA0825, KIF20B, KIFAP3, KLC4, KLF14, KLHL20, LAMC1, LCA5, LIAS, LIN28B, LLPH, LNPEP, LOC100288842, LOC100289361, LOC146481, LPXN, LRP10, LRRC40, LRRCC1, LSG1, LTAP1, LYRM1, LYRM7,
LYSMD1, MANBA, MANEA, MAP2K6, MAPKAPK5, MARCHF6, MARCHF7, MARCKS, MARS2, MED30, MEOX2, METAP2, MFSD11, MGAT2, MGME1, MIR3184, MIR3650, MIR3661, MIR423, MIR4442, MIR4741, MIR525, MIR636, MIR663A, MKRN2,
MMADHC, MMP16, MMUT, MRPL15, MRPL2, MRPL32, MRPL47, MRPS16, MRPS18C, MRPS31, MRRF, MSMO1, MTPAP, MTR, MTREX, MTRF1L, NAA38, NAA50, NAF1, NCAPD2, NCBP1, NCSTN, NDUFA9, NDUFAF7, NDUFB3,
NDUFB5, NDUFB6, NDUFS4, NECAP1, NECTIN3, NFIL3, NHLRC3, NIBAN1, NIF3L1, NIPBL, NLK, NME7, NPAT, NRDC, NSA2, NUDCD2, NUDT5, NUDT6, NUF2, NUP155, NUP35, OR10AD1, OR10AG1, OR10H4, OR1C1,
OR2T4, OR5T3, ORC3, ORC5, ORMDL1, ORMDL2, OTUD4, PAAF1, PCDHB2, PDGFC, PGBD4, PGGT1B, PIBF1, PIK3CA, PIK3R3, PIP5K1B, PKIB, PKN2, PLEKHA1, PLN, PMS1, PNRC2, POLR2K, POMP, PPIL3,
PPP2R5A, PPWD1, PREPL, PRKAB2, PROSER1, PRPF39, PSMA2, PTPN4, PUM3, RAB30, RAB3IP, RAD1, RAD51AP1, RAP2A, RARS2, RBBP5, RBM18, RBM25, RBM7, RBM8A, RBSN, RFWD3, RFX3, RFX7, RGS5,
RIC1, RIMOC1, RLIG1, RNF139, RNF217-AS1, ROCK1P1, RPL14, RPL30, RPL35A, RPL36AL, RPL4, RPL41, RPL9, RWDD1, RWDD4, SDF2, SDR39U1, SEC23B, SEC24C, SELENOF, SELENOP, SELENOT, SEMA5A, SERINC1, SF3B3,
SGO1, SHOC2, SLC10A7, SLC25A32, SLC25A46, SLC35A5, SLC6A15, SLC71A1, SLC9A9, SLF1, SLU7, SMC2, SNORA28, SNORA31, SNORA3B, SNORA40, SNORD101, SNORD103A, SNORD116-24, SNORD28, SNORD29, SNORD33, SNORD34, SNORD44, SNORD50A,
SNORD50B, SNORD58C, SNORD65, SNORD76, SNORD77, SNRPB2, SOCS4, SON, SPATA17, SPRY2, SRGAP1, SRP54, SRP72, SRSF11, STAM, STAT2, STXBP4, STYXL2, SUFU, SUPT3H, SUPT6H, TAF13, TAF9, TARS1, TBC1D15,
TBCK, TCAIM, TDG, TDP2, TFIP11, TGS1, THAP2, TIGD6, TM2D1, TMEM106B, TMEM230, TMEM248, TMEM263, TMEM41B, TMEM68, TMPO, TMX2, TMX2-CTNND1, TOMM7, TOMM70, TOP2B, TRAPPC11, TRAPPC13, TRAPPC8, TRIM23,
TRIM24, TRIP11, TSG101, TSHZ1, TSN, TSNAX, TSNAX-DISC1, TSPAN5, TSTD2, TXNDC12, TYW3, TYW5, U2SURP, UBAP2L, UBE4B, UHMK1, UQCC5, USF1, USP37, VEZT, VIRMA, VPS13B, VPS35, VPS45, VWA2,
WARS2, WASF1, WBP11, WDHD1, WDR12, WDR5B, WDR77, WDR89, ZFC3H1, ZKSCAN3, ZNF146, ZNF197, ZNF223, ZNF234, ZNF420, ZNF565, ZNF608, ZNF615, ZNF679, ZNF71, ZNF770, ZNF830, ZNF841, ZNHIT6, ZWILCH
